GO term: DNA helicase activity
Species: Schizosaccharomyces pombe
Database: Gene Ontology annotations
Description: Unwinding of a DNA helix, driven by ATP hydrolysis.
Identifier: GO:0003678
Synonyms: ATP-dependent DNA helicase activity
Parent terms: is a helicase activity; is a ATP-dependent activity, acting on DNA
Child terms with annotated genes: four-way junction helicase activity (3); single-stranded DNA helicase activity (10); double-stranded DNA helicase activity (2); 3'-5' DNA helicase activity (16); 5'-3' DNA helicase activity (7)
Aspect: molecular function
Evidence codes: IBA biological aspect of ancestor; IDA direct assay; IEA electronic annotation; ISO sequence orthology

Genes annotated directly (1):
- rad50 (DNA repair protein Rad50): enables, ISO

Genes annotated directly: enables, IEA (13):
- fbh1 (DNA helicase I, ubiquitin ligase F-box adaptor Fbh1)
- fml1 (ATP-dependent 3' to 5' DNA helicase)
- mcm2 (MCM DNA helicase complex subunit Mcm2)
- mcm3 (MCM DNA helicase complex subunit Mcm3)
- mcm4 (MCM DNA helicase complex subunit Mcm4)
- mcm5 (MCM DNA helicase complex subunit Mcm5)
- mcm6 (MCM DNA helicase complex subunit Mcm6)
- mcm7 (DNA replication licensing factor Mcm7)
- pfh1 (DNA repair and recombination protein)
- pku70 (Ku domain protein Pku70)
- pku80 (Ku domain protein Pku80)
- ptr8 (transcription factor TFIIH complex ERCC-3 subunit Ptr8)
- srs2 (UvrD subfamily ATP-dependent DNA helicase)

Genes annotated directly: enables, IEA; IBA (4):
- chl1 (ATP-dependent DNA helicase Chl1)
- rad15 (transcription factor TFIIH complex subunit Rad15)
- rvb1 (chaperone, AAA family ATPase Rvb1)
- rvb2 (chaperone, AAA family ATPase Rvb2)

Complexes and other annotated entities (1):
- MCM complex: enables, IDA PMID:10770926

Further genes annotated to more specific terms (10):
- fml2 (ATP-dependent 3'-5'-directionality DNA helicase fml2)
- dna2 (DNA replication endonuclease-helicase Dna2)
- hrq1 (RecQ type DNA helicase Hrq1)
- sen1 (helicase Sen1)
- rqh1 (RecQ type DNA helicase Rqh1)
- tlh2 (RecQ type DNA helicase Tlh1)
- SPOM_SPCC737.07C (DNA polymerase alpha-associated DNA helicase A)
- upf1 (ATP-dependent RNA helicase Upf1)
- mgs1 (DNA replication ATPase)
- tlh1 (RecQ type DNA helicase)
